Gene set: single-stranded DNA binding (GO:0003697)
Species: Drosophila melanogaster
Database: FlyEnrichr library GO Molecular Function 2018
Set type: genes annotated to a Gene Ontology molecular function

Genes (39):
TBPH, Ssdp, mei-9, RPA1, spn-D, Brca2, Nt5c, Prim2, spel1, CG5181, Polr2D, Hrb27C, Gen, Mcm10, Mlh1, Pep, mus201, RPA2, mtDNA-helicase, mtSSB, Dsp1, spn-A, Lon, Trax, Blm,
hdm, Polr2G, trsn, Ercc1, Pms2, RPA3, Dp1, Cdc45, Prim1, RecQ4, Xpc, Aptx, gkt, Ssb-c31a
